Organism: Homo sapiens
Source: miEAA, miRTarBase mature

microRNAs (30):
hsa-miR-125a-3p hsa-miR-1299 hsa-miR-1915-3p hsa-miR-203a-3p hsa-miR-3150b-3p hsa-miR-33a-3p hsa-miR-378j hsa-miR-4436b-3p hsa-miR-4524a-3p hsa-miR-4524b-3p hsa-miR-4632-5p hsa-miR-4685-5p hsa-miR-4689 hsa-miR-4710 hsa-miR-4726-3p hsa-miR-4782-5p hsa-miR-4784 hsa-miR-5093 hsa-miR-516b-5p hsa-miR-552-3p hsa-miR-5706 hsa-miR-6735-5p hsa-miR-6764-5p hsa-miR-6837-5p hsa-miR-6839-5p
hsa-miR-6840-3p hsa-miR-6858-5p hsa-miR-6879-5p hsa-miR-766-5p hsa-miR-7843-5p

microRNA set: LCE1A
